sphingosine biosynthetic process (GO:0046512)
Mus musculus, miEAA, GO Annotations indirect mature

microRNAs (33):
- mmu-miR-10a-5p
- mmu-miR-10b-5p
- mmu-miR-1187
- mmu-miR-1192
- mmu-miR-1195
- mmu-miR-1199-5p
- mmu-miR-133a-3p
- mmu-miR-133b-3p
- mmu-miR-136-5p
- mmu-miR-15a-5p
- mmu-miR-298-5p
- mmu-miR-3066-5p
- mmu-miR-3082-5p
- mmu-miR-3089-5p
- mmu-miR-339-5p
- mmu-miR-340-5p
- mmu-miR-362-5p
- mmu-miR-380-5p
- mmu-miR-451a
- mmu-miR-466a-5p
- mmu-miR-466d-5p
- mmu-miR-466e-5p
- mmu-miR-466i-5p
- mmu-miR-466k
- mmu-miR-466l-5p
- mmu-miR-466p-5p
- mmu-miR-495-3p
- mmu-miR-5135
- mmu-miR-665-3p
- mmu-miR-706
- mmu-miR-709
- mmu-miR-804
- mmu-miR-9-5p
